regulation of Schwann cell differentiation (GO:0014038)
Homo sapiens, miEAA, GO Annotations indirect mature

microRNAs (52):
hsa-miR-103a-3p hsa-miR-107 hsa-miR-1277-5p hsa-miR-1295b-3p hsa-miR-15a-5p hsa-miR-15b-5p hsa-miR-16-5p hsa-miR-186-3p hsa-miR-193b-3p hsa-miR-195-5p hsa-miR-205-5p hsa-miR-2053 hsa-miR-24-3p hsa-miR-301a-5p hsa-miR-301b-5p hsa-miR-302a-3p hsa-miR-31-5p hsa-miR-3161 hsa-miR-3617-5p hsa-miR-3664-5p hsa-miR-3910 hsa-miR-410-3p hsa-miR-424-5p hsa-miR-4256 hsa-miR-4310
hsa-miR-4468 hsa-miR-4670-3p hsa-miR-4714-5p hsa-miR-4747-3p hsa-miR-4750-3p hsa-miR-488-5p hsa-miR-495-3p hsa-miR-497-5p hsa-miR-514a-5p hsa-miR-548aa hsa-miR-548ap-3p hsa-miR-548as-3p hsa-miR-548at-3p hsa-miR-548ay-3p hsa-miR-548t-3p hsa-miR-556-3p hsa-miR-5585-5p hsa-miR-5688 hsa-miR-590-3p hsa-miR-599 hsa-miR-641 hsa-miR-6507-5p hsa-miR-663a hsa-miR-6838-5p hsa-miR-7157-5p
hsa-miR-92a-3p hsa-miR-935
